cartilage-hair hypoplasia
Homo sapiens, Rat Genome Database disease ontology annotations

An ectodermal dysplasia characterized by short-limbed short stature and fine, sparse hair that has material basis in homozygous or compound heterozygous mutation in the RMRP gene on chromosome 9p13.3.

Identifier: DOID:14773
Synonyms: cartilage hair syndrome; CHH; McKusick metaphyseal chondrodysplasia syndrome; metaphyseal chondrodysplasia, McKusick type; metaphyseal chondrodysplasia, recessive type
Parent terms: is a autosomal recessive disease; is a Hirschsprung's disease; is a ectodermal dysplasia; is a osteochondrodysplasia; is a primary immunodeficiency disease
Evidence codes: EXP inferred from experiment; IAGP association of genotype and phenotype

Genes annotated directly (1):
- RMRP (RNA component of mitochondrial RNA processing endoribonuclease): EXP from CTD; IAGP from ClinVar; IAGP from OMIM; 24 more
